RFWD3 (Homo sapiens): relations recorded in curated interaction databases

RFWD3 interacts with APP (BioGRID) [PMID 21832049]; ATP6V0D1 (IntAct/BioGRID) [PMID 26496610]; BBS7 (IntAct/BioGRID) [PMID 28514442, 33961781]; CAMK1G (IntAct/BioGRID) [PMID 28514442, 33961781]; CANX (IntAct/BioGRID) [PMID 26496610]; CCT2 (IntAct/BioGRID) [PMID 26496610, 33961781]; CCT3 (IntAct/BioGRID) [PMID 26496610]; CCT4 (IntAct/BioGRID) [PMID 26496610]; CCT5 (IntAct/BioGRID) [PMID 26496610, 33961781]; CCT6A (IntAct/BioGRID) [PMID 26496610]; CCT7 (IntAct/BioGRID) [PMID 26496610, 28514442, 33961781]; CCT8 (IntAct/BioGRID) [PMID 26496610]; CEP170 (IntAct/BioGRID) [PMID 26186194, 28514442]; CEP170P1 (BioGRID) [PMID 33961781]; CFTR (IntAct) [PMID 35156780]; COA1 (BioGRID) [PMID 21504906]; CSNK2B (BioGRID) [PMID 35271311]; DCAF6 (BioGRID) [PMID 36688959]; DISC1 (BioGRID) [PMID 33961781]; DNAJA2 (BioGRID) [PMID 33961781]; DNAJB2 (IntAct/BioGRID) [PMID 26186194, 28514442, 33961781]; ECT2 (BioGRID) [PMID 31586073]; ELAVL1 (BioGRID) [PMID 19322201]; EPB41L3 (BioGRID) [PMID 33961781]; GATA4 (BioGRID) [PMID 35182466].
RFWD3 interacts with GLG1 (IntAct/BioGRID) [PMID 26496610]; GOLGA4 (IntAct/BioGRID) [PMID 30021884]; H4C1 (BioGRID) [PMID 30804502]; H4C11 (BioGRID) [PMID 30804502]; H4C12 (BioGRID) [PMID 30804502]; H4C13 (BioGRID) [PMID 30804502]; H4C14 (BioGRID) [PMID 30804502]; H4C15 (BioGRID) [PMID 30804502]; H4C16 (BioGRID) [PMID 30804502]; H4C2 (BioGRID) [PMID 30804502]; H4C3 (BioGRID) [PMID 30804502]; H4C4 (BioGRID) [PMID 30804502]; H4C5 (BioGRID) [PMID 30804502]; H4C6 (BioGRID) [PMID 30804502]; H4C8 (BioGRID) [PMID 30804502]; H4C9 (BioGRID) [PMID 30804502]; HSP90AA1 (BioGRID) [PMID 22939624]; HSP90AB1 (IntAct) [PMID 22939624]; HSP90B1 (IntAct/BioGRID) [PMID 26496610]; HSPD1 (IntAct/BioGRID) [PMID 26496610]; HYOU1 (IntAct/BioGRID) [PMID 26496610]; KRT38 (BioGRID) [PMID 33961781]; LGR4 (BioGRID) [PMID 24639526]; LRWD1 (BioGRID) [PMID 33044890]; LYAR (IntAct/BioGRID) [PMID 26496610].
RFWD3 interacts with MBIP (IntAct/BioGRID) [PMID 26186194, 28514442, 33961781]; MBNL1 (IntAct/BioGRID) [PMID 26496610]; MDM2 (IntAct/DIP/BioGRID) [PMID 20173098]; MOV10 (BioGRID) [PMID 22658674]; NXF1 (BioGRID) [PMID 22658674]; ORC1 (BioGRID) [PMID 33044890]; ORC2 (BioGRID) [PMID 33044890]; PCNA (BioGRID) [PMID 30530694]; PFDN1 (IntAct/BioGRID) [PMID 26496610]; PFDN2 (IntAct/BioGRID) [PMID 26496610]; PIP4K2A (IntAct/BioGRID) [PMID 28514442, 33961781]; PIP4K2C (BioGRID) [PMID 33961781]; PRIMPOL (IntAct/BioGRID) [PMID 24126761]; PRKN (BioGRID) [PMID 35509820]; PRPF19 (BioGRID) [PMID 28666352]; RAD51 (BioGRID) [PMID 28575658]; RNF31 (BioGRID) [PMID 27545878]; RNF41 (IntAct/BioGRID) [PMID 26496610]; RPA1 (IntAct/BioGRID) [PMID 21504906, 21558276, 24126761, 24332808, 26474068, 28575657 and 4 more]; RPA2 (IntAct/BioGRID) [PMID 21504906, 21558276, 24126761, 24332808, 26474068, 28575657 and 3 more]; RPA3 (IntAct/BioGRID) [PMID 21504906, 21558276, 24126761, 24332808, 28575658, 29576527]; RPS27A (DIP) [PMID 20173098]; RPTOR (BioGRID) [PMID 25940091]; TCP1 (IntAct/BioGRID) [PMID 26496610]; TNIP2 (BioGRID) [PMID 27609421].
RFWD3 interacts with TP53 (IntAct/DIP/BioGRID) [PMID 20173098]; TPH1 (IntAct/BioGRID) [PMID 28514442, 33961781]; TRIM74 (BioGRID) [PMID 33961781]; UBA1 (IntAct) [PMID 25260751]; UBA52 (DIP) [PMID 20173098]; UBB (DIP) [PMID 20173098]; UBC (IntAct/DIP) [PMID 20173098]; UBE2D1 (IntAct/BioGRID) [PMID 19549727, 19690564]; UBE2D2 (IntAct/BioGRID) [PMID 19549727, 19690564]; UBE2D3 (IntAct/BioGRID) [PMID 19549727, 19690564]; UBE2D4 (IntAct/BioGRID) [PMID 19549727, 19690564]; UBE2E1 (IntAct/BioGRID) [PMID 19549727]; UBE2E3 (IntAct/BioGRID) [PMID 19549727]; UBE2N (IntAct/BioGRID) [PMID 19549727, 25260751]; UBE2V1 (IntAct) [PMID 25260751]; UBE2W (IntAct/BioGRID) [PMID 19549727]; USP29 (BioGRID) [PMID 33961781]; XPO1 (BioGRID) [PMID 26673895].